Phenotype: aqueous positive chemotaxis defective
Species: Caenorhabditis elegans
Database: WormBase phenotype annotations
Description: Animals fail to move towards attractive water-soluble chemicals.
Identifier: WBPhenotype:0001441
Parent terms: is a positive chemotaxis defective; is a aqueous positive chemotaxis variant
Child terms with annotated genes: cAMP chemotaxis defective (3); sodium chloride chemotaxis defective (28); ammonium chloride chemotaxis defective (22); anion positive chemotaxis defective (21); cation positive chemotaxis defective (21); sodium acetate chemotaxis defective (5); ammonium acetate chemotaxis defective (11); lysine chemotaxis defective (7); biotin chemotaxis defective (2)

Genes whose perturbation gives this phenotype (9):
- ceh-36 (Homeobox protein ceh-36): (allele) WBPaper00031959
- che-2 (WD_REPEATS_REGION domain-containing protein): (allele) WBPaper00031959
- che-3 (Cytoplasmic dynein 2 heavy chain 1): (allele) WBPaper00031959
- daf-11 (Receptor-type guanylate cyclase daf-11;guanylate cyclase): (allele) WBPaper00031959
- daf-25 (Dauer abnormal formation protein 25): (allele) WBPaper00037841
- gcy-22 (Receptor-type guanylate cyclase gcy-22): (allele) WBPaper00033467
- osm-3 (Osmotic avoidance abnormal protein 3): (allele) WBPaper00031959
- tax-2 (Cyclic nucleotide-binding domain-containing protein): (allele) WBPaper00031959
- Y48G1A.8: (allele) WBPaper00037841

Further genes annotated to more specific terms (59):
apl-1 C32C4.16 C42D8.13 che-1 che-10 che-11 che-12 che-13 che-14 che-16 che-6 che-7 cmd-1 daf-10 daf-19 daf-6 dyf-1 dyf-11 dyf-13 dyf-2 dyf-3 dyf-4 dyf-5 dyf-6 dyf-7
dyf-9 egl-32 egl-4 F26D11.17 frh-1 gcy-1 gcy-14 gcy-4 gcy-6 kars-1 kvs-1 lsy-6 mdss-1 mec-1 mec-2 mec-8 mor-1 mor-2 mps-1 ncs-1 nsy-1 odr-1 odr-3 osm-1 osm-6
ptl-1 skn-1 tax-4 tba-5 tbb-4 ttx-7 unc-7 unc-86 vab-3
